Organism: Mus musculus
Source: Gene Ontology annotations
Aspect: biological process
Evidence codes: IEA electronic annotation; ISO sequence orthology; ISS sequence or structural similarity

Genes annotated directly (1):
- G2e3 (G2/M-phase specific E3 ubiquitin ligase): involved in, ISS; IEA; ISO

GO term: protein localization to condensed nuclear chromosome
A process in which a protein is transported to, or maintained in, a location within a condensed nuclear chromosome.
Identifier: GO:1903084
Synonyms: protein localisation in condensed nuclear chromosome; protein localisation to condensed nuclear chromosome; protein localization in condensed nuclear chromosome
Parent terms: is a protein localization to nucleus; is a protein localization to condensed chromosome
